Gene list: MP:0002697 abnormal eye size
Species: Mus musculus
Database: Enrichr library MGI Mammalian Phenotype 2017
Set type: genes associated with a phenotype

Genes (18):
Anxa6 Bmp4 Chd1 Cisd2 Dstn Egr1 Fmod Kat14 Lim2 Mitf Mmachc Pax6 Pex3 Prss56 Psph Socs7 Spns2 Supt4a
